MP_ABNORMAL_MEDULLA_OBLONGATA_MORPHOLOGY
Mus musculus, MSigDB 2026.2.Mm, Mammalian Phenotype Ontology

any structural anomaly in the most caudal region of the brainstem that lies directly rostral to the spinal cord; includes regions responsible for autonomic functions such as digestion, breathing and control of heart rate

Exact source: MP:0000846

Members (26):
Scube1, Kif2a, Zfp423, Olig3, Uchl1, Atrn, Mycn, Pou4f1, Unc5c, Phox2b, Cacna2d2, Kdm6b, Dcc, Ntn1, Galc, Gli3, Dbx1, Lpo, Ndufs4, Bhlhe22, Ube4b, Trappc9, Hgs, Rora, Rap1gds1,
Vac14
